regulation of long-term neuronal synaptic plasticity (GO:0048169)
Homo sapiens, miEAA, GO Annotations indirect mature

microRNAs (172):
hsa-let-7a-2-3p, hsa-let-7a-5p, hsa-let-7d-5p, hsa-let-7g-3p, hsa-miR-101-3p, hsa-miR-106a-5p, hsa-miR-106b-5p, hsa-miR-10a-5p, hsa-miR-1228-5p, hsa-miR-1229-5p, hsa-miR-1238-3p, hsa-miR-1260b, hsa-miR-1276, hsa-miR-1277-5p, hsa-miR-1285-3p, hsa-miR-1301-3p, hsa-miR-130a-3p, hsa-miR-130b-3p, hsa-miR-130b-5p, hsa-miR-1343-5p, hsa-miR-144-3p, hsa-miR-149-3p, hsa-miR-15a-5p, hsa-miR-15b-5p, hsa-miR-16-5p,
hsa-miR-17-5p, hsa-miR-186-5p, hsa-miR-18a-5p, hsa-miR-1908-5p, hsa-miR-190a-3p, hsa-miR-192-3p, hsa-miR-192-5p, hsa-miR-195-5p, hsa-miR-196a-5p, hsa-miR-197-3p, hsa-miR-197-5p, hsa-miR-204-5p, hsa-miR-20a-5p, hsa-miR-211-5p, hsa-miR-215-5p, hsa-miR-222-3p, hsa-miR-224-3p, hsa-miR-297, hsa-miR-298, hsa-miR-302b-5p, hsa-miR-302d-5p, hsa-miR-3117-3p, hsa-miR-3120-3p, hsa-miR-3124-3p, hsa-miR-3132,
hsa-miR-3145-3p, hsa-miR-3150a-3p, hsa-miR-3169, hsa-miR-3175, hsa-miR-3180, hsa-miR-3180-3p, hsa-miR-3184-5p, hsa-miR-3187-5p, hsa-miR-3196, hsa-miR-328-3p, hsa-miR-335-5p, hsa-miR-33a-5p, hsa-miR-3606-5p, hsa-miR-3613-3p, hsa-miR-3620-3p, hsa-miR-3646, hsa-miR-3662, hsa-miR-3672, hsa-miR-3688-3p, hsa-miR-369-3p, hsa-miR-374a-5p, hsa-miR-374b-5p, hsa-miR-375-3p, hsa-miR-378g, hsa-miR-3908,
hsa-miR-3924, hsa-miR-3938, hsa-miR-410-3p, hsa-miR-423-3p, hsa-miR-423-5p, hsa-miR-424-3p, hsa-miR-424-5p, hsa-miR-4311, hsa-miR-4314, hsa-miR-4484, hsa-miR-4486, hsa-miR-4495, hsa-miR-449b-3p, hsa-miR-451a, hsa-miR-455-3p, hsa-miR-4668-5p, hsa-miR-4691-5p, hsa-miR-4698, hsa-miR-4709-3p, hsa-miR-4727-5p, hsa-miR-4728-5p, hsa-miR-4759, hsa-miR-4769-3p, hsa-miR-4786-5p, hsa-miR-484,
hsa-miR-486-3p, hsa-miR-490-5p, hsa-miR-497-3p, hsa-miR-497-5p, hsa-miR-5001-3p, hsa-miR-500a-5p, hsa-miR-5011-5p, hsa-miR-5093, hsa-miR-513b-3p, hsa-miR-5189-5p, hsa-miR-5193, hsa-miR-520c-3p, hsa-miR-522-3p, hsa-miR-532-3p, hsa-miR-544a, hsa-miR-545-3p, hsa-miR-545-5p, hsa-miR-548a-3p, hsa-miR-548ad-3p, hsa-miR-548ar-3p, hsa-miR-548az-3p, hsa-miR-548e-3p, hsa-miR-548f-3p, hsa-miR-551b-5p, hsa-miR-5582-3p,
hsa-miR-5584-5p, hsa-miR-567, hsa-miR-5692a, hsa-miR-5692b, hsa-miR-5692c, hsa-miR-5696, hsa-miR-579-3p, hsa-miR-583, hsa-miR-6073, hsa-miR-6083, hsa-miR-612, hsa-miR-617, hsa-miR-6502-3p, hsa-miR-6504-3p, hsa-miR-660-3p, hsa-miR-663a, hsa-miR-664b-3p, hsa-miR-670-3p, hsa-miR-6727-5p, hsa-miR-6738-3p, hsa-miR-6749-3p, hsa-miR-6763-5p, hsa-miR-6780a-3p, hsa-miR-6785-5p, hsa-miR-6787-5p,
hsa-miR-6790-3p, hsa-miR-6792-3p, hsa-miR-6800-3p, hsa-miR-6816-5p, hsa-miR-6817-5p, hsa-miR-6821-3p, hsa-miR-6825-5p, hsa-miR-6826-3p, hsa-miR-6838-5p, hsa-miR-6860, hsa-miR-6864-3p, hsa-miR-6865-3p, hsa-miR-6872-3p, hsa-miR-6879-3p, hsa-miR-6881-3p, hsa-miR-6883-5p, hsa-miR-7111-3p, hsa-miR-8083, hsa-miR-877-3p, hsa-miR-9-5p, hsa-miR-939-5p, hsa-miR-944
